Organism: Homo sapiens
Source: Orphanet rare diseases and associated genes

Associated genes (1):
- GDAP1 (ganglioside induced differentiation associated protein 1): disease-causing germline mutation(s), PMID:20301462

Disease: Autosomal recessive Charcot-Marie-Tooth disease with hoarseness
A severe, early-onset form of axonal CMT peripheral sensorimotor polyneuropathy.
Identifier: ORPHA:101097
Parent terms: is a Autosomal recessive axonal hereditary motor and sensory neuropathy
